microRNA set: Hodgkin disease
Species: Homo sapiens
Database: miEAA, MNDR precursor

microRNAs (333):
hsa-mir-599, hsa-mir-28, hsa-mir-1297, hsa-mir-769, hsa-mir-637, hsa-mir-136, hsa-mir-30e, hsa-mir-199b, hsa-mir-195, hsa-mir-1245a, hsa-mir-625, hsa-mir-224, hsa-mir-22, hsa-mir-132, hsa-mir-544a, hsa-mir-323a, hsa-mir-188, hsa-mir-300, hsa-mir-661, hsa-mir-518f, hsa-mir-449c, hsa-mir-519e, hsa-mir-1915, hsa-mir-1236, hsa-mir-335,
hsa-mir-411, hsa-mir-221, hsa-mir-497, hsa-mir-1271, hsa-mir-520g, hsa-mir-501, hsa-mir-508, hsa-mir-223, hsa-mir-15a, hsa-mir-1258, hsa-mir-3151, hsa-mir-621, hsa-mir-675, hsa-mir-632, hsa-mir-222, hsa-mir-624, hsa-mir-23a, hsa-mir-487b, hsa-mir-1287, hsa-mir-1296, hsa-mir-519c, hsa-mir-641, hsa-mir-542, hsa-mir-498, hsa-mir-147b,
hsa-mir-302f, hsa-mir-567, hsa-mir-663a, hsa-mir-524, hsa-mir-583, hsa-mir-34a, hsa-mir-378e, hsa-mir-615, hsa-mir-210, hsa-mir-151b, hsa-mir-491, hsa-mir-1227, hsa-mir-589, hsa-mir-324, hsa-mir-148a, hsa-mir-378a, hsa-mir-454, hsa-mir-455, hsa-mir-200b, hsa-mir-611, hsa-mir-145, hsa-mir-584, hsa-mir-376b, hsa-mir-301b, hsa-mir-371a,
hsa-mir-520d, hsa-mir-1909, hsa-mir-211, hsa-mir-345, hsa-mir-642b, hsa-mir-647, hsa-mir-3186, hsa-mir-320e, hsa-mir-208b, hsa-mir-767, hsa-mir-146a, hsa-mir-483, hsa-mir-197, hsa-mir-513b, hsa-mir-374b, hsa-mir-142, hsa-mir-511, hsa-mir-10a, hsa-mir-214, hsa-mir-655, hsa-mir-592, hsa-mir-184, hsa-mir-130a, hsa-mir-331, hsa-mir-593,
hsa-mir-527, hsa-let-7i, hsa-mir-339, hsa-mir-377, hsa-mir-449b, hsa-mir-671, hsa-mir-659, hsa-mir-520b, hsa-mir-650, hsa-mir-1286, hsa-mir-217, hsa-mir-646, hsa-mir-1293, hsa-mir-338, hsa-mir-510, hsa-mir-361, hsa-mir-635, hsa-mir-451a, hsa-mir-148b, hsa-mir-328, hsa-mir-141, hsa-mir-181d, hsa-mir-135b, hsa-mir-202, hsa-mir-519b,
hsa-mir-612, hsa-mir-370, hsa-mir-503, hsa-mir-382, hsa-mir-299, hsa-mir-99b, hsa-mir-144, hsa-mir-151a, hsa-mir-431, hsa-mir-126, hsa-mir-1207, hsa-mir-2110, hsa-mir-922, hsa-mir-125a, hsa-mir-143, hsa-mir-410, hsa-mir-384, hsa-mir-363, hsa-mir-191, hsa-mir-1234, hsa-mir-215, hsa-mir-718, hsa-mir-216b, hsa-mir-3163, hsa-mir-146b,
hsa-mir-744, hsa-mir-608, hsa-mir-2355, hsa-mir-545, hsa-mir-362, hsa-mir-93, hsa-mir-598, hsa-mir-372, hsa-mir-379, hsa-mir-302e, hsa-mir-708, hsa-mir-489, hsa-mir-627, hsa-mir-130b, hsa-mir-196b, hsa-mir-766, hsa-mir-758, hsa-mir-517c, hsa-mir-1303, hsa-mir-342, hsa-mir-557, hsa-mir-301a, hsa-mir-942, hsa-mir-206, hsa-mir-1247,
hsa-mir-548b, hsa-mir-378i, hsa-mir-582, hsa-mir-499a, hsa-mir-488, hsa-mir-378b, hsa-mir-378f, hsa-mir-33a, hsa-mir-518b, hsa-mir-98, hsa-mir-518c, hsa-mir-596, hsa-mir-297, hsa-mir-495, hsa-mir-429, hsa-mir-577, hsa-mir-424, hsa-mir-1301, hsa-mir-31, hsa-mir-520e, hsa-mir-652, hsa-mir-208a, hsa-mir-200c, hsa-mir-204, hsa-mir-451b,
hsa-mir-520c, hsa-mir-548c, hsa-mir-4306, hsa-mir-149, hsa-mir-873, hsa-mir-1245b, hsa-mir-1827, hsa-mir-18b, hsa-mir-619, hsa-mir-569, hsa-mir-1249, hsa-mir-1305, hsa-mir-600, hsa-mir-629, hsa-mir-34b, hsa-mir-636, hsa-mir-487a, hsa-mir-383, hsa-mir-485, hsa-mir-520f, hsa-mir-518e, hsa-mir-571, hsa-mir-523, hsa-mir-450b, hsa-mir-296,
hsa-mir-574, hsa-mir-432, hsa-mir-499b, hsa-mir-369, hsa-mir-100, hsa-mir-15b, hsa-mir-187, hsa-mir-378h, hsa-mir-1322, hsa-mir-502, hsa-mir-409, hsa-mir-522, hsa-mir-34c, hsa-mir-1256, hsa-mir-570, hsa-mir-605, hsa-mir-29c, hsa-mir-33b, hsa-mir-519d, hsa-mir-212, hsa-mir-595, hsa-mir-190a, hsa-mir-616, hsa-mir-654, hsa-mir-506,
hsa-mir-532, hsa-mir-23b, hsa-mir-337, hsa-mir-193b, hsa-mir-520h, hsa-mir-539, hsa-mir-25, hsa-mir-505, hsa-mir-365a, hsa-mir-92b, hsa-mir-365b, hsa-mir-340, hsa-mir-433, hsa-mir-346, hsa-mir-591, hsa-mir-3148, hsa-mir-660, hsa-mir-32, hsa-mir-492, hsa-mir-139, hsa-mir-526b, hsa-mir-1229, hsa-mir-513c, hsa-mir-525, hsa-mir-1323,
hsa-mir-561, hsa-mir-1224, hsa-mir-1179, hsa-mir-1231, hsa-mir-122, hsa-mir-551a, hsa-mir-449a, hsa-mir-374a, hsa-mir-3940, hsa-mir-452, hsa-mir-642a, hsa-mir-590, hsa-mir-933, hsa-mir-504, hsa-mir-658, hsa-mir-373, hsa-mir-490, hsa-mir-633, hsa-mir-29a, hsa-mir-640, hsa-mir-630, hsa-mir-935, hsa-mir-1266, hsa-mir-20b, hsa-mir-938,
hsa-mir-500b, hsa-mir-95, hsa-mir-302d, hsa-mir-657, hsa-mir-885, hsa-mir-381, hsa-mir-552, hsa-mir-603, hsa-mir-425, hsa-mir-30d, hsa-mir-1228, hsa-mir-874, hsa-mir-602, hsa-mir-1180, hsa-mir-27b, hsa-mir-668, hsa-mir-944, hsa-mir-378g, hsa-mir-628, hsa-mir-544b, hsa-mir-423, hsa-mir-192, hsa-mir-323b, hsa-mir-152, hsa-mir-190b,
hsa-mir-493, hsa-mir-500a, hsa-mir-10b, hsa-mir-507, hsa-mir-1260a, hsa-mir-517a, hsa-mir-99a, hsa-mir-375
